Transcription factor: ZNF598 (zinc finger protein 598, E3 ubiquitin ligase)
Species: Homo sapiens
Database: ChEA3 tissue library, circulatory
Content: genes co-expressed with the factor in samples of this tissue

Co-expressed genes (300):
STRN4, GET4, CLASRP, SNAPC4, ZNF777, ZNF628, UBE2J2, CCDC137, ZC3H3, OGFR, SART1, KLF16, ARHGAP39, RELA, ZNF512B, SGTA, HGS, CAPN15, RAPGEFL1, NOC4L, XAB2, ZNF316, C19orf47, EPHA2, CRTC2,
CIZ1, VPS37C, NDOR1, KPTN, SLX9, PPP6R1, SIRT6, CACTIN, DECR2, ASB6, HSF1, ZYX, RPUSD1, AP5Z1, GMEB2, GFER, ZNF205, ZNF335, ZNF653, LRSAM1, ZNF696, AOC2, PISD, FAM110A, ZNF768,
DCAF15, TICAM1, CNOT3, MRPL38, PEX14, ADPRS, TMEM86B, INPP5E, ESS2, RHBDD3, SPINDOC, ZNF408, TPRN, FRS3, CLUH, PRR22, SUPT5H, DHX34, UBQLN4, INTS15, SHISA5, PRCC, DUS1L, MRPL4, NADK,
PTBP1, EHD1, RBM42, ZC3H18, RNF126, MEN1, RNF31, NSMF, CSNK1D, PELP1, RBCK1, CHERP, SOX15, POLRMT, DOHH, AC068134.10, GIT1, C1orf35, DNAAF5, KCTD13, REXO4, VPS4A, PRICKLE3, GSK3A, SPOUT1,
RNPS1, REXO1, PRKD2, LRRC14, RBM38, ATXN7L2, SCRIB, PLEKHM2, ZDHHC18, DDX51, RNF166, SETD1A, SCAF1, TBKBP1, ZNF837, TRIP10, U2AF2, ELMO3, SLC66A1, OVGP1, PPAN-P2RY11, POLR2E, AXIN1, AMH, ZNF319,
MCAT, MED16, GRINA, TOP3B, FBRS, MBD1, RCE1, ZNF282, DHX37, GAS2L1, RP4-583P15.15, NAPA, GNB2, ORAI1, ZNF787, COASY, GTF2F1, TAB1, MAP7D1, DBNDD1, CDC37, RANGAP1, CEP170B, ZNF296, DGKZ,
SLC9A5, MRPS2, WDR45B, ATG4B, TMEM222, ATXN2L, KLHL17, CCDC86, ARMC7, TRMT1, DNAJC11, HDAC10, R3HDM4, ARHGEF1, TBC1D25, TRABD, DDX28, SRRT, RGS19, C6orf136, KTI12, CDK11B, GDF15, EMC6, DNAJB12,
ANAPC2, IRAK1, AP3D1, RHOT2, TRIM26, SLC25A22, ZNF574, EDC4, REPIN1, CBARP, GRK2, LTB4R2, MED15, ADAT3, RP11-250H24.2, TRAP1, ELAC2, GALE, MAP1S, FBXO17, DDX54, HGFAC, SMPD4, BAHD1, VARS2,
PHC2, TMEM259, BSG, TMEM201, SMARCB1, LRCH4, VARS1, SYMPK, SNORC, RHBDD2, BCL2L1, MYBBP1A, NELFB, TEPSIN, TMEM11, BAG6, ZNF865, BORCS8-MEF2B, NCOR2, OSGIN1, TMCO4, ASCC2, RAB5C, DGCR8, ARL8A,
PYCR2, GNB1L, ZNHIT2, PXN, FBXL6, CCDC85B, RITA1, ENKD1, SLC25A28, SLC4A2, SMG5, TBC1D10B, MIIP, CDC42EP1, ARTN, TELO2, EEFSEC, TAF6, PPCDC, UBALD1, PYY2, TMIE, INTS11, C1orf159, PRKRIP1,
RAC3, DPP9, SNRNP70, CPTP, ULK3, TWNK, CSK, SRC, PUS1, ANO7L1, BRPF1, KATNB1, E2F4, TBL3, IRF2BP1, PSMD3, CEP131, CXXC1, HOXB9, MTCH1, TAFAZZIN, INTS5, SIRT7, CCAR2, ATP6V0C,
CCDC124, TRMT61A, LRFN4, COL11A2, BYSL, ZGPAT, DHX30, TAF6L, GNG3, ARHGDIA, PRXL2B, ZGLP1, UCK1, DPH2, E4F1, NOB1, NLGN3, PCGF2, FIZ1, ATG2A, PGAP6, VAV2, TACO1, SH3GL1, TRIP6
